# RPL15

Organism: Homo sapiens
Source: Enrichr library huMAP
Set type: proteins that physically interact with the named protein or belong to its complex
Resource: http://proteincomplexes.org/

Genes (108):
BRIX1, CCDC137, DDX21, DDX24, DDX27, DDX31, DDX56, DHX30, DHX57, DKC1, EBNA1BP2, EEF1G, EEF2, FAU, FTSJ3, G3BP1, GNL3, GTPBP4, GZF1, HERC5, IGF2BP1, IGF2BP3, IMP3, IMP4, LARP1,
LARP7, LIN28B, LLPH, LYAR, MOV10, MPHOSPH10, MRPS22, MRPS26, MRTO4, MYBBP1A, MYEF2, NIP7, NOC3L, NOL12, NOLC1, NOP16, NOP53, NOP56, NSA2, NSD2, NSUN2, PABPC4, PES1, PURA, RBM28,
REXO4, RPF2, RPL10A, RPL11, RPL12, RPL13, RPL14, RPL17, RPL21, RPL23A, RPL26, RPL26L1, RPL27, RPL27A, RPL3, RPL30, RPL34, RPL35, RPL35A, RPL36A, RPL39, RPL3L, RPL6, RPL7, RPL7L1,
RPLP0, RPLP2, RPS14, RPS15, RPS15A, RPS20, RPS24, RPS25, RPS27, RPS27A, RPS3, RPS3A, RPS4X, RPS7, RPS8, RPS9, RPSA, RRP1B, RRP8, RRP9, RRS1, SLC25A5, SLC25A6, SSB, STAU2,
SURF6, TENT4B, TUFM, YBX1, YTHDC2, ZC3HAV1, ZNF770, ZNF771
